# Progressive

Organism: Homo sapiens
Source: Human Phenotype Ontology gene annotations

Applies to a disease manifestation that increases in scope or severity over the course of time, i.e., that worsens with age.

Genes with this phenotype in their diseases (269):
- AAAS: triple-A syndrome (OMIM:231550)
- AARS2: leukoencephalopathy, progressive, with ovarian failure (OMIM:615889)
- ABCD1: adrenoleukodystrophy (OMIM:300100)
- ABCD3: congenital bile acid synthesis defect 5 (OMIM:616278, 1/1)
- ACER3: alkaline ceramidase 3 deficiency (OMIM:617762)
- ADA2: Sneddon syndrome (OMIM:182410)
- ADH1C: late-onset Parkinson disease (OMIM:168600)
- ADK: adenosine kinase deficiency (OMIM:614300)
- AFG3L2: spastic ataxia 5 (OMIM:614487)
- AGTPBP1: neurodegeneration, childhood-onset, with cerebellar atrophy (OMIM:618276)
- AIFM1: severe X-linked mitochondrial encephalomyopathy (OMIM:300816)
- AIMP1: leukodystrophy, hypomyelinating, 3 (OMIM:260600)
- AIMP2: leukodystrophy, hypomyelinating, 17 (OMIM:618006)
- AKT1: Proteus syndrome (OMIM:176920)
- ALDH18A1: autosomal recessive complex spastic paraplegia type 9B (OMIM:616586)
- ALS2: amyotrophic lateral sclerosis type 2, juvenile (OMIM:205100); infantile-onset ascending hereditary spastic paralysis (OMIM:607225)
- ANO5: autosomal recessive limb-girdle muscular dystrophy type 2L (OMIM:611307)
- ANTXR2: hyaline fibromatosis syndrome (OMIM:228600)
- AP5Z1 (adaptor related protein complex 5 subunit zeta 1): hereditary spastic paraplegia 48 (OMIM:613647)
- ASAH1: spinal muscular atrophy-progressive myoclonic epilepsy syndrome (OMIM:159950); Farber lipogranulomatosis (OMIM:228000)
- ASNS: congenital microcephaly - severe encephalopathy - progressive cerebral atrophy syndrome (OMIM:615574)
- ATAD1: hyperekplexia 4 (OMIM:618011)
- ATL1: neuropathy, hereditary sensory, type 1D (OMIM:613708)
- ATP11A: auditory neuropathy, autosomal dominant 2 (OMIM:620384); hearing loss, autosomal dominant 84 (OMIM:619810)
- ATXN2 (ataxin 2): late-onset Parkinson disease (OMIM:168600)
- ATXN3: Machado-Joseph disease (OMIM:109150); late-onset Parkinson disease (OMIM:168600)
- ATXN8OS: late-onset Parkinson disease (OMIM:168600)
- B4GALNT1: hereditary spastic paraplegia 26 (OMIM:609195)
- BRAT1: neonatal-onset encephalopathy with rigidity and seizures (OMIM:614498)
- BSCL2 (BSCL2 lipid droplet biogenesis associated, seipin): severe neurodegenerative syndrome with lipodystrophy (OMIM:615924)
- C19orf12: neurodegeneration with brain iron accumulation 4 (OMIM:614298)
- CACNA1A: spinocerebellar ataxia type 6 (OMIM:183086)
- CAD: developmental and epileptic encephalopathy, 50 (OMIM:616457)
- CCNO (cyclin O): primary ciliary dyskinesia 29 (OMIM:615872)
- CERS1: progressive myoclonic epilepsy type 8 (OMIM:616230)
- CFHR5: C3 glomerulonephritis (OMIM:614809)
- CHCHD10: frontotemporal dementia and/or amyotrophic lateral sclerosis 2 (OMIM:615911)
- CHRND: congenital myasthenic syndrome 3A (OMIM:616321, 1/1)
- CLPB: 3-methylglutaconic aciduria, type VIIB (OMIM:616271)
- COASY (Coenzyme A synthase): neurodegeneration with brain iron accumulation 6 (OMIM:615643)
- COCH: autosomal dominant nonsyndromic hearing loss 9 (OMIM:601369)
- COL4A3: X-linked Alport syndrome (OMIM:301050); autosomal dominant Alport syndrome (OMIM:104200)
- COL4A4: X-linked Alport syndrome (OMIM:301050); autosomal recessive Alport syndrome (OMIM:203780)
- COL4A5 (collagen type IV alpha 5 chain): X-linked Alport syndrome (OMIM:301050)
- COL6A1: Ullrich congenital muscular dystrophy 1A (OMIM:254090)
- COL6A2: Myosclerosis, Autosomal Recessive (OMIM:255600)
- COPB2: microcephaly 19, primary, autosomal recessive (OMIM:617800)
- COQ2 (coenzyme Q2, polyprenyltransferase): multiple system atrophy (OMIM:146500)
- COQ8B: nephrotic syndrome, type 9 (OMIM:615573)
- CRAT: neurodegeneration with brain iron accumulation 8 (OMIM:617917)
- CSF1R (colony stimulating factor 1 receptor): brain abnormalities, neurodegeneration, and dysosteosclerosis (OMIM:618476)
- CTC1: cerebroretinal microangiopathy with calcifications and cysts 1 (OMIM:612199)
- CTSF: neuronal ceroid lipofuscinosis 13 (OMIM:615362)
- CYP7B1: hereditary spastic paraplegia 5A (OMIM:270800)
- DARS1: hypomyelination with brain stem and spinal cord involvement and leg spasticity (OMIM:615281)
- DCDC2: isolated neonatal sclerosing cholangitis (OMIM:617394)
- DDHD2: hereditary spastic paraplegia 54 (OMIM:615033)
- DEGS1: leukodystrophy, hypomyelinating, 18 (OMIM:618404)
- DGKE: immunoglobulin-mediated membranoproliferative glomerulonephritis (OMIM:615008)
- DIABLO: autosomal dominant nonsyndromic hearing loss 64 (OMIM:614152)
- DMXL2: hearing loss, autosomal dominant 71 (OMIM:617605)
- DNAJB11 (DnaJ heat shock protein family (Hsp40) member B11): polycystic kidney disease 6 with or without polycystic liver disease (OMIM:618061)
- DNMT1: hereditary sensory neuropathy-deafness-dementia syndrome (OMIM:614116); autosomal dominant cerebellar ataxia, deafness and narcolepsy (OMIM:604121)
- DPM1: congenital disorder of glycosylation type 1E (OMIM:608799)
- DRD3: tremor, hereditary essential, 1 (OMIM:190300)
- ELMO2: primary intraosseous venous malformation (OMIM:606893)
- ELP1: Riley-Day syndrome (OMIM:223900)
- ELP2: intellectual developmental disorder, autosomal recessive 58 (OMIM:617270)
- EMC1 (ER membrane protein complex subunit 1): cerebellar atrophy, visual impairment, and psychomotor retardation; (OMIM:616875)
- EPRS1: leukodystrophy, hypomyelinating, 15 (OMIM:617951)
- ERLIN1: hereditary spastic paraplegia 62 (OMIM:615681)
- ERLIN2 (ER lipid raft associated 2): spastic paraplegia 18b, autosomal recessive (OMIM:611225)
- EXOSC9: pontocerebellar hypoplasia, type 1D (OMIM:618065)
- FA2H (fatty acid 2-hydroxylase): hereditary spastic paraplegia 35 (OMIM:612319)
- FAN1: karyomegalic interstitial nephritis (OMIM:614817)
- FHL1: X-linked myopathy with postural muscle atrophy (OMIM:300696)
- FIG4: Charcot-Marie-Tooth disease type 4J (OMIM:611228)
- FKTN: autosomal recessive limb-girdle muscular dystrophy type 2M (OMIM:611588)
- FTL: neuroferritinopathy (OMIM:606159)
- GBA1: late-onset Parkinson disease (OMIM:168600)
- GBA2: hereditary spastic paraplegia 46 (OMIM:614409)
- GEMIN5: neurodevelopmental disorder with cerebellar atrophy and motor dysfunction (OMIM:619333, 6/28)
- GNAS: progressive osseous heteroplasia (OMIM:166350)
- GNS: mucopolysaccharidosis type 3D (OMIM:252940)
- GOSR2: progressive myoclonic epilepsy type 6 (OMIM:614018)
- GPT2: glutamate pyruvate transaminase 2 deficiency (OMIM:616281)
- GRHL2: autosomal dominant nonsyndromic hearing loss 28 (OMIM:608641)
- HINT1: Gamstorp-Wohlfart syndrome (OMIM:137200)
- HK1: Charcot-Marie-Tooth disease type 4G (OMIM:605285)
- HPDL: neurodevelopmental disorder with progressive spasticity and brain white matter abnormalities (OMIM:619026, 11/12); spastic paraplegia 83, autosomal recessive (OMIM:619027, 5/5)
- HSPD1: hereditary spastic paraplegia 13 (OMIM:605280)
- IBA57: multiple mitochondrial dysfunctions syndrome 3 (OMIM:615330)
- INF2: Charcot-Marie-Tooth disease dominant intermediate E (OMIM:614455)
- INPP5K: muscular dystrophy, congenital, with cataracts and impaired intellectual development (OMIM:617404)
- IREB2: neurodegeneration, early-onset, with choreoathetoid movements and microcytic anemia (OMIM:618451)
- IRF2BPL: neurodevelopmental disorder with regression, abnormal movements, loss of speech, and seizures (OMIM:618088)
- ISCA1: multiple mitochondrial dysfunctions syndrome 5 (OMIM:617613)
- ISCA2: multiple mitochondrial dysfunctions syndrome 4 (OMIM:616370)
- ITPR1: spinocerebellar ataxia type 29 (OMIM:117360, 2/10)
- JAG2: muscular dystrophy, limb-girdle, autosomal recessive 27 (OMIM:619566, 22/23)
- JAM2: basal ganglia calcification, idiopathic, 1 (OMIM:213600)
- KCNC1: progressive myoclonic epilepsy type 7 (OMIM:616187)
- KCNK3: pulmonary hypertension, primary, 4 (OMIM:615344)
- KCNQ4: autosomal dominant nonsyndromic hearing loss 2A (OMIM:600101)
- KCNT1: developmental and epileptic encephalopathy, 14 (OMIM:614959)
- KCTD17: myoclonic dystonia 26 (OMIM:616398)
- KCTD7: progressive myoclonic epilepsy type 3 (OMIM:611726)
- KIF1A: neuropathy, hereditary sensory, type 2C (OMIM:614213); intellectual disability, autosomal dominant 9 (OMIM:614255)
- KIF1C: spastic ataxia 2 (OMIM:611302)
- KIF5A: hereditary spastic paraplegia 10 (OMIM:604187)
- KLC2: spastic paraplegia, optic atropy, and neuropathy (OMIM:609541)
- KMT2B: dystonia 28, childhood-onset (OMIM:617284)
- KPNA3: spastic paraplegia 88, autosomal dominant (OMIM:620106)
- LAMB1: cobblestone lissencephaly without muscular or ocular involvement (OMIM:615191)
- LIMS2: autosomal recessive limb-girdle muscular dystrophy type 2W (OMIM:616827)
- LMNA: congenital muscular dystrophy due to LMNA mutation (OMIM:613205); Emery-Dreifuss muscular dystrophy 3, autosomal recessive (OMIM:616516)
- LMNB2: progressive myoclonic epilepsy type 9 (OMIM:616540)
- LYRM7: mitochondrial complex III deficiency nuclear type 8 (OMIM:615838)
- MAP2K1: melorheostosis (OMIM:155950)
- MAPKBP1: nephronophthisis 20 (OMIM:617271)
- MAPT: late-onset Parkinson disease (OMIM:168600)
- MARS1: severe early-onset pulmonary alveolar proteinosis due to MARS deficiency (OMIM:615486)
- MECP2: intellectual developmental disorder, X-linked, syndromic, Lubs type (OMIM:300260)
- MECR: dystonia, childhood-onset, with optic atrophy and basal ganglia abnormalities (OMIM:617282)
- MED17: infantile cerebral and cerebellar atrophy with postnatal progressive microcephaly (OMIM:613668)
- MFF: encephalopathy due to defective mitochondrial and peroxisomal fission 2 (OMIM:617086)
- MFSD2A: microcephaly 15, primary, autosomal recessive (OMIM:616486)
- MGME1: mitochondrial DNA depletion syndrome 11 (OMIM:615084)
- MICOS13: combined oxidative phosphorylation deficiency 37 (OMIM:618329)
- MOCS1 (molybdenum cofactor synthesis 1): sulfite oxidase deficiency due to molybdenum cofactor deficiency type A (OMIM:252150)
- MOCS2: sulfite oxidase deficiency due to molybdenum cofactor deficiency type B1 (OMIM:252160)
- MPV17 (mitochondrial inner membrane protein MPV17): Charcot-Marie-Tooth disease, axonal, type 2EE (OMIM:618400); mitochondrial DNA depletion syndrome 6 (hepatocerebral type) (OMIM:256810)
- MRE11: ataxia-telangiectasia-like disorder 1 (OMIM:604391)
- MRPS34: combined oxidative phosphorylation deficiency 32 (OMIM:617664)
- MT-TT: late-onset Parkinson disease (OMIM:168600)
- MTAP: diaphyseal medullary stenosis-bone malignancy syndrome (OMIM:112250)
- MTRFR: combined oxidative phosphorylation defect type 7 (OMIM:613559)
- MYH14: peripheral neuropathy-myopathy-hoarseness-hearing loss syndrome (OMIM:614369)
- MYO1E: focal segmental glomerulosclerosis 6 (OMIM:614131)
- MYORG: basal ganglia calcification, idiopathic, 1 (OMIM:213600); basal ganglia calcification, idiopathic, 7, autosomal recessive (OMIM:618317, 1/1)
- NAA60: basal ganglia calcification, idiopathic, 1 (OMIM:213600)
- NAGLU: Charcot-Marie-Tooth disease axonal type 2V (OMIM:616491)
- NALCN: hypotonia, infantile, with psychomotor retardation and characteristic facies 1 (OMIM:615419)
- NBEAL2: gray platelet syndrome (OMIM:139090)
- NDUFA12: mitochondrial complex I deficiency, nuclear type 23 (OMIM:618244)
- NDUFAF2: mitochondrial complex I deficiency, nuclear type 10 (OMIM:618233)
- NDUFB9 (NADH:ubiquinone oxidoreductase subunit B9): mitochondrial complex I deficiency, nuclear type 24 (OMIM:618245)
- NDUFS1: mitochondrial complex I deficiency, nuclear type 5 (OMIM:618226)
- NDUFS7: mitochondrial complex I deficiency, nuclear type 3 (OMIM:618224)
- NEFH: Charcot-Marie-Tooth disease axonal type 2CC (OMIM:616924)
- NIPA1: hereditary spastic paraplegia 6 (OMIM:600363)
- NKX6-2: spastic ataxia 8, autosomal recessive, with hypomyelinating leukodystrophy (OMIM:617560)
- NOP56: spinocerebellar ataxia type 36 (OMIM:614153)
- NR4A2: late-onset Parkinson disease (OMIM:168600)
- NUP107: Galloway-Mowat syndrome 7 (OMIM:618348); nephrotic syndrome, type 11 (OMIM:616730)
- NUP133: nephrotic syndrome, type 18 (OMIM:618177)
- NUP160: nephrotic syndrome, type 19 (OMIM:618178)
- NUP214: encephalopathy, acute, infection-induced, susceptibility to, 9 (OMIM:618426)
- NUP85: nephrotic syndrome, type 17 (OMIM:618176)
- NUP93: nephrotic syndrome, type 12 (OMIM:616892)
- OPA1: Behr syndrome (OMIM:210000); optic atrophy with or without deafness, ophthalmoplegia, myopathy, ataxia, and neuropathy (OMIM:125250)
- OPTN (optineurin): amyotrophic lateral sclerosis type 12 (OMIM:613435)
- PABPN1: oculopharyngeal muscular dystrophy 1 (OMIM:164300)
- PCLO (piccolo presynaptic cytomatrix protein): pontocerebellar hypoplasia type 3 (OMIM:608027)
- PCNA: ataxia-telangiectasia-like disorder 2 (OMIM:615919)
- PDGFB: basal ganglia calcification, idiopathic, 5 (OMIM:615483); basal ganglia calcification, idiopathic, 1 (OMIM:213600)
- PDGFRB: basal ganglia calcification, idiopathic, 1 (OMIM:213600)
- PDXK: neuropathy, hereditary motor and sensory, type VIc, with optic atrophy (OMIM:618511)
- PEX16: peroxisome biogenesis disorder 8B (OMIM:614877)
- PIEZO2: arthrogryposis, distal, with impaired proprioception and touch (OMIM:617146)
- PIK3R5: ataxia with oculomotor apraxia type 3 (OMIM:615217)
- PKD2: polycystic kidney disease 2 (OMIM:613095)
- PLA2G6: neurodegeneration with brain iron accumulation 2B (OMIM:610217)
- PLCE1 (phospholipase C epsilon 1): nephrotic syndrome, type 3 (OMIM:610725)
- PMPCB (peptidase, mitochondrial processing subunit beta): multiple mitochondrial dysfunctions syndrome 6 (OMIM:617954)
- PNPLA6: Boucher-Neuhauser syndrome (OMIM:215470)
- PNPLA8: mitochondrial myopathy-lactic acidosis-deafness syndrome (OMIM:251950)
- POLG: mitochondrial DNA depletion syndrome 4b (OMIM:613662); progressive external ophthalmoplegia with mitochondrial DNA deletions, autosomal dominant 1 (OMIM:157640); mitochondrial DNA depletion syndrome 1 (OMIM:603041)
- POLG2: progressive external ophthalmoplegia with mitochondrial DNA deletions, autosomal dominant 4 (OMIM:610131)
- POLR3A: leukodystrophy, hypomyelinating, 7, with or without oligodontia and/or hypogonadotropic hypogonadism (OMIM:607694)
- POLR3B: leukodystrophy, hypomyelinating, 7, with or without oligodontia and/or hypogonadotropic hypogonadism (OMIM:607694)
- POMGNT1: autosomal recessive limb-girdle muscular dystrophy type 2O (OMIM:613157)
- PRDM8: early-onset Lafora body disease (OMIM:616640)
- PRICKLE1: epilepsy, progressive myoclonic, 1B (OMIM:612437)
- PRKRA: dystonia 16 (OMIM:612067)
- PRUNE1 (prune exopolyphosphatase 1): neurodevelopmental disorder with microcephaly, hypotonia, and variable brain anomalies (OMIM:617481)
- PTRH2: neurologic, endocrine, and pancreatic disease, multisystem, infantile-onset 1 (OMIM:616263)
- PYCR2: leukodystrophy, hypomyelinating, 10 (OMIM:616420)
- QARS1: diffuse cerebral and cerebellar atrophy - intractable seizures - progressive microcephaly syndrome (OMIM:615760)
- RARS2: pontocerebellar hypoplasia type 6 (OMIM:611523)
- RBCK1: polyglucosan body myopathy 1 with or without immunodeficiency (OMIM:615895)
- REPS1: neurodegeneration with brain iron accumulation 7 (OMIM:617916)
- RETREG1: neuropathy, hereditary sensory and autonomic, type 2B (OMIM:613115)
- RNASEH1: progressive external ophthalmoplegia with mitochondrial DNA deletions, autosomal recessive 2 (OMIM:616479)
- RNASEH2C (ribonuclease H2 subunit C): Aicardi-Goutieres syndrome 3 (OMIM:610329)
- RRM2B: mitochondrial DNA depletion syndrome 8a (OMIM:612075)
- RTN2: hereditary spastic paraplegia 12 (OMIM:604805)
- RUBCN: autosomal recessive spinocerebellar ataxia 15 (OMIM:615705)
- SBF1: Charcot-Marie-Tooth disease type 4B3 (OMIM:615284)
- SEC61A1 (SEC61 translocon subunit alpha 1): hyperuricemic nephropathy, familial juvenile type 4 (OMIM:617056)
- SETX: spinocerebellar ataxia, autosomal recessive, with axonal neuropathy 2 (OMIM:606002)
- SGCA: autosomal recessive limb-girdle muscular dystrophy type 2D (OMIM:608099)
- SGPL1: nephrotic syndrome 14 (OMIM:617575)
- SIGMAR1: autosomal recessive distal spinal muscular atrophy 2 (OMIM:605726)
- SLC12A6: Charcot-Marie-Tooth disease, axonal, IIa 2II (OMIM:620068, 3/3); agenesis of the corpus callosum with peripheral neuropathy (OMIM:218000)
- SLC20A2: basal ganglia calcification, idiopathic, 1 (OMIM:213600)
- SLC25A4: progressive external ophthalmoplegia with mitochondrial DNA deletions, autosomal dominant 2 (OMIM:609283)
- SLC33A1: Huppke-Brendel syndrome (OMIM:614482)
- SLC39A14: hypermanganesemia with dystonia 2 (OMIM:617013)
- SLC44A4: hearing loss, autosomal dominant 72 (OMIM:617606)
- SLC52A2 (solute carrier family 52 member 2): Brown-Vialetto-van Laere syndrome 2 (OMIM:614707)
- SLC52A3: Brown-Vialetto-van Laere syndrome 1 (OMIM:211530)
- SLC6A3: classic dopamine transporter deficiency syndrome (OMIM:613135)
- SLC9A1: Lichtenstein-Knorr syndrome (OMIM:616291)
- SMAD9: pulmonary hypertension, primary, 2 (OMIM:615342)
- SMN1: spinal muscular atrophy, type III (OMIM:253400)
- SMN2: spinal muscular atrophy, type III (OMIM:253400)
- SNCA: autosomal dominant Parkinson disease 1 (OMIM:168601)
- SNCAIP: late-onset Parkinson disease (OMIM:168600)
- SNORD118 (small nucleolar RNA, C/D box 118): leukoencephalopathy with calcifications and cysts (OMIM:614561)
- SOST: craniodiaphyseal dysplasia, autosomal dominant (OMIM:122860)
- SOX18: hypotrichosis-lymphedema-telangiectasia-renal defect syndrome (OMIM:137940)
- SPAST: hereditary spastic paraplegia 4 (OMIM:182601)
- SPG11: hereditary spastic paraplegia 11 (OMIM:604360)
- SPRY2 (sprouty RTK signaling antagonist 2): IgA nephropathy, susceptibility to, 3 (OMIM:616818)
- SQSTM1: neurodegeneration with ataxia, dystonia, and gaze palsy, childhood-onset (OMIM:617145); frontotemporal dementia and/or amyotrophic lateral sclerosis 3 (OMIM:616437)
- STIM1: Stormorken syndrome (OMIM:185070)
- STUB1: spinocerebellar ataxia 48 (OMIM:618093); autosomal recessive spinocerebellar ataxia 16 (OMIM:615768)
- SYNE1: arthrogryposis multiplex congenita 3, myogenic type (OMIM:618484)
- SYNJ1: early-onset Parkinson disease 20 (OMIM:615530)
- TBC1D24 (TBC1 domain family member 24): DOORS syndrome (OMIM:220500); developmental and epileptic encephalopathy, 16 (OMIM:615338)
- TBCE: encephalopathy, progressive, with amyotrophy and optic atrophy (OMIM:617207)
- TBK1: frontotemporal dementia and/or amyotrophic lateral sclerosis 4 (OMIM:616439)
- TBP: spinocerebellar ataxia type 17 (OMIM:607136); late-onset Parkinson disease (OMIM:168600)
- TFAM: mitochondrial DNA depletion syndrome 15 (hepatocerebral type) (OMIM:617156)
- TJP2: cholestasis, progressive familial intrahepatic, 4 (OMIM:615878)
- TK2: mitochondrial DNA depletion syndrome, myopathic form (OMIM:609560)
- TNFRSF11A: familial expansile osteolysis (OMIM:174810); Paget disease of bone 2, early-onset (OMIM:602080)
- TNFRSF11B: juvenile Paget disease (OMIM:239000)
- TRAK1: developmental and epileptic encephalopathy, 68 (OMIM:618201)
- TRAPPC12: early-onset progressive encephalopathy-hearing loss-pons hypoplasia-brain atrophy syndrome (OMIM:617669)
- TRAPPC2L: encephalopathy, progressive, early-onset, with episodic rhabdomyolysis (OMIM:618331)
- TRAPPC6B: neurodevelopmental disorder with microcephaly, epilepsy, and brain atrophy (OMIM:617862)
- TREX1: retinal vasculopathy with cerebral leukoencephalopathy and systemic manifestations (OMIM:192315)
- TRPC3: spinocerebellar ataxia type 41 (OMIM:616410)
- TTN: autosomal recessive limb-girdle muscular dystrophy type 2J (OMIM:608807)
- TTR: amyloidosis, hereditary systemic 1 (OMIM:105210)
- TUBB4A: leukodystrophy, hypomyelinating, 6 (OMIM:612438)
- TWNK: mitochondrial DNA depletion syndrome 7 (hepatocerebral type) (OMIM:271245); progressive external ophthalmoplegia with mitochondrial DNA deletions, autosomal dominant 3 (OMIM:609286)
- TXN2: combined oxidative phosphorylation deficiency 29 (OMIM:616811)
- TYMP: mitochondrial DNA depletion syndrome 1 (OMIM:603041)
- UBA5: spinocerebellar ataxia, autosomal recessive 24 (OMIM:617133)
- UBQLN2: amyotrophic lateral sclerosis type 15 (OMIM:300857)
- UCHL1: early-onset progressive neurodegeneration-blindness-ataxia-spasticity syndrome (OMIM:615491)
- UMOD: familial juvenile hyperuricemic nephropathy type 1 (OMIM:162000)
- VAC14: striatonigral degeneration, childhood-onset (OMIM:617054)
- VARS1: neurodevelopmental disorder with microcephaly, seizures, and cortical atrophy (OMIM:617802)
- VCP: Charcot-Marie-Tooth disease type 2Y (OMIM:616687)
- VPS13A: VPS13A-related neurodegenerative disease (OMIM:200150)
- VPS13C: autosomal recessive early-onset Parkinson disease 23 (OMIM:616840)
- VPS53: pontocerebellar hypoplasia type 2E (OMIM:615851)
- VRK1: pontocerebellar hypoplasia type 1A (OMIM:607596)
- WASHC5 (WASH complex subunit 5): hereditary spastic paraplegia 8 (OMIM:603563)
- WDR45B: neurodevelopmental disorder with spastic quadriplegia and brain abnormalities with or without seizures (OMIM:617977)
- WT1 (WT1 transcription factor): nephrotic syndrome type 4 (OMIM:256370)
- XPR1: basal ganglia calcification, idiopathic, 1 (OMIM:213600); basal ganglia calcification, idiopathic, 6 (OMIM:616413)
- XRCC1: spinocerebellar ataxia, autosomal recessive 26 (OMIM:617633)
- YARS2: myopathy, lactic acidosis, and sideroblastic anemia 2 (OMIM:613561)
- ZFYVE26: hereditary spastic paraplegia 15 (OMIM:270700)

Further genes annotated to more specific terms (162):
TMEM240 MME ADSS1 NEFL PEX2 PLP1 FBXO38 DNAJC5 GDAP1 PDYN COX6A1 MAG DYSF WARS1 AP4B1 GRN DCTN1 HNRNPDL PINK1 PYROXD1 PLEKHG5 LRSAM1 LRP5 SGCG MFN2
GJB1 ABHD12 GBE1 NLRP3 ATP13A2 HPCA VWA3B DYNC1H1 PNKP BAG3 DNM1L CFL2 MTPAP DZIP1L POMT1 FRG1 DNM2 CLCN5 DAB1 CHKB HNRNPA1 TEAD1 DNAJC6 HSPB1 PRKCG
DARS2 MPZ TPP1 ORAI1 CLN8 RNASET2 PANK2 CACNA1G MORC2 PDE8B HSPB3 HLA-DQB1 C9orf72 SYT14 DDHD1 POGLUT1 MYOT MFSD8 LAMA2 MYMK ALG2 CCDC88C TRIM32 GARS1 REEP2
KCND3 APOE ELOVL5 FZD6 SCARB2 SLC5A7 EMD TIA1 ATP6AP2 FARS2 MCM3AP PMP22 SPTBN2 COQ6 PNPLA2 BET1 CPT1C KIF1B DNA2 RFC1 MYH7 TFG PRX PRNP TGM6
GDAP2 GYG1 CRPPA WNK1 ALG14 IGHMBP2 COA7 FLNC PSEN1 FAT2 TARDBP NPHS2 ACTN4 DPAGT1 TOR1AIP1 FBXO7 AR NAXE DNAJB6 GNB4 PLD3 RYR1 EPM2A FN1 SCN9A
ARHGDIA SURF1 ATP1A1 NR1H4 PMP2 CRYAB MYPN HEPACAM FLVCR1 LRRK2 PLEC SPG21 NDUFA13 TENM4 VMA21 PEX10 ATP7A ACTA1 EEF2 PDK3 CWF19L1 KY KBTBD13 MTMR14 TMEM43
DNAJB2 LRP12 NOL3 KCNC3 NPHS1 MAP3K20 SLC34A2 FZD4 MCM2 GRM1 GAN PARK7

Identifier: HP:0003676
Synonyms: Worsens with time
Parent terms: is a Pace of progression
Child terms with annotated genes: Slowly progressive (160); Rapidly progressive (37)
